# EB2

Organism: Homo sapiens
Source: Harmonizome dataset GDSC Cell Line Gene Expression Profiles
Set type: cell line
Association: gene-cell line associations by differential expression of gene across cell lines
Measurement: gene expression by microarray

disease: Burkitts lymphoma (B lymphocyte primary) (Cell Line Ontology, CLO_0002873)

High expression (249):
TRAPPC2 EIF2AK2 TMED5 TLR7 SP110 ZFX RTCA SHOC2 GORASP2 IFIH1 SS18L2 SIDT1 TLK1 SLAMF1 DUSP2 ZRSR2 CTSS ANKRD7 RAB3GAP2 ITSN2 DNAJB9 FCGR2C TRIM5 RUBCN NFKBIE
KDM4C PTAFR SMG1 SLC39A9 LGALS13 EIF1B PPIG PUDP UBE2B PILRA EIF1AX TRANK1 STAT1 TTC33 RFPL3S TFEB RB1 GPR65 FCGR2B RASGRP3 ZBP1 CYP2R1 GVINP1 KDM6A PIP4K2A
PSIP1 XAF1 PRDM2 TOR3A TMEM140 ANKRD13C-DT TSGA10 STAG3 ATXN7 ITPR1 STS TRMT13 ZMAT3 SPTA1 PCNP IFI44L ATP11B ARAP2 SLC25A51 N4BP1 ZMYM6 DSC1 RASSF3 SP100 TREX1
MDFIC MFN1 STAT4 ZDHHC18 CCL18 RAB9A TNFSF8 BFSP2 ARID4A CTBS CD40 ZFAND3 VPS54 CASP1 CCDC88C PLEK CD53 PHF20L1 TTC21B RAD17 SLC11A1 BANK1 VNN2 IFI30 LY9
MS4A4A EDEM1 ZNF589 SP140 C1D SLAMF7 IGFLR1 PPM1B TCEA1 CD80 SRSF11 PSMB9 LAIR2 SSR3 KHNYN CYBB REL CD69 PYHIN1 N4BP2L1 CYLD MARCHF3 MARCHF7 ZNF506 SLC25A12
CCL22 HLA-E HYAL4 ZBTB40 MX1 CD180 VPS13C ALOX5AP HCG26 TBPL1 WARS1 PMAIP1 LAP3 P2RX7 PIKFYVE DOCK10 CRYBB2 PARP12 CDKL1 ERAP1 UVRAG CCR7 FHIT ISG20 FGD2
SUB1 GCC1 CR2 CGGBP1 ARID4B UBE2L6 BUD31 IFI44 CMTR1 PDE6D CNR2 CEPT1 TESK1 MEF2A CRLF3 MS4A1 ADAR CCR3 EBI3 THUMPD2 STK4 COX7A2L HLA-DRB1 PTPN22 NFKB1
TLK2 IFNB1 UFM1 SAMSN1 PASK MSL3 DDX3X ACAP1 MOB4 TMEM131 NFKB2 CCR1 RSAD2 CD2AP CD27 B3GNT2 CD48 IRF2 CD86 CLEC2D MNDA ZNF267 SND1-IT1 IL15 FGR
OAS1 YTHDC2 IL10RA LSM6 CHIC2 FCER2 PCF11 NFX1 ARMCX3 DTNB TMEM39A HSD11B1 SOS1 PDCD4 KCNMB1 PIK3CD GCC2 RAB3GAP1 SPIB USP25 MCFD2 SETX ITIH4 TMEM123 RNF32
SNX11 PPP1R8 TNFSF4 RGS1 ACTR3 STAP1 EGR2 MOB1A HLA-DQA1 LTA TRIM22 MGAT2 GTF2H1 CBLB TUT4 ERO1B U2SURP RYBP IL18RAP RAB21 FOCAD CCL4 CD1C PEX3

Low expression (396):
PDIA5, ZMIZ1, PCBD1, IGF1R, CCNJL, PON2, BTNL3, RHOB, PAM, FZD1, GTF2IRD1, METRN, IPO7, TSKU, KRT9, ISL1, UNG, HSPA8, GLP1R, GIPC1, KLF11, TUBB4B, RGL2, FHL3, THAP10,
DCTD, PRKAG2, CORO1B, IL17RC, ASPH, CDC42EP2, MICALL2, TCEAL9, RAPGEF2, CFHR2, CDYL, PTPRF, PDLIM4, PLSCR4, ABCC10, CRHR1, PCCA, DHX32, NDFIP1, BAG3, H1-0, NYX, OPRL1, DNAJA4, TBX4,
HAGH, TXNRD3, TUBB3, ACAD10, PDE10A, SERPINB6, CRYL1, PSMB6, WASF3, KCTD15, SYNJ2BP, CPT1A, RDX, PSG9, NEFL, ODAD2, HHEX, ZNF132, CXCL1, KIF13A, CCN3, PAK4, CGREF1, ECI2, ATP5PD,
BICC1, AHNAK, TPBG, COA3, CHML, ABCA2, EFNA1, INPP5F, CTDSPL, TCEAL4, ATP12A, CTSL, SPRY2, MASP2, NETO2, SLC37A4, JADE3, RTL8C, NUDT7, PAQR5, PACSIN3, HAUS7, NRGN, HMGXB4, PCLO,
NKX3-1, LRP4, CDT1, HPSE, CD63, DAB2, IRF7, FKBP9, ZNHIT2, SUPT4H1, TSC22D1, LYRM4, DSG2, FAN1, PKP1, ARL4C, IFT70A, ADAMTS9, SNCA, SOWAHC, PCDH1, SH3BP4, ADGRA3, LMTK1, HSPG2,
SELENOW, SLC2A4RG, COLQ, LAMA5, PRKAA2, AMOTL2, STIP1, CNNM2, NCK2, LMCD1, WWC1, NMT2, TMEM51, COLGALT1, PROS1, DRAM1, HGS, CDK20, SORT1, ANKEF1, SEMA6B, NOS2, DOC2A, CNN3, MAN1B1,
HDGF, STAP2, CSE1L, GULP1, TBCD, SALL2, BCKDK, NSMF, PIN4, PLOD3, PIMREG, FBN2, SERPINA5, CST3, SFXN3, SERPINB1, PIR, CRTC1, CDK2AP1, HSPB1, FARS2, P3H4, NSDHL, ZFHX3, TMEM132A,
ACVR1, GIP, ZNF358, SOX9, TCP10L3, HTRA1, GLCE, POLR1G, CUEDC1, GAS2L1, CRISPLD2, TNNT1, FZD4, ADORA3, SH3PXD2A, BTBD3, G6PC3, CRY1, OVOL2, INA, MPP3, CBS, UGT1A6, CACNB3, LAPTM4B,
CAP2, ZNF432, SEMA3F, IFNA10, GRTP1, ZNRD2, MINDY1, SYNGR1, KCNQ2, MAP1LC3C, TCF7L2, ZNF154, MMS19, ITSN1, MTX1, LGALS8, DHODH, SERPINA4, SPATA6, FOXJ2, TBX1, LRAT, BDNF, SHB, HSBP1,
CCDC9, FHIP2B, YAP1, CRYM, METTL1, PTK7, WLS, SDCBP, CTNNAL1, STC2, SEPTIN11, NFIC, NEUROD6, ZAP70, ANKMY2, EHHADH, RHOC, KLK14, MLF1, SNX7, TPI1, ARL1, SLC13A3, PARM1, PCDHA10,
CLCN4, NOTCH1, KLF10, PXMP4, DEFA4, IL1RAP, PTPN14, DAPK1, AKT1, PIK3R5, EMP2, DOK2, FRAT2, NTRK3, FBLN2, SLC25A24, NPM3, GGTLC2, HACD3, HTR4, RND3, IFNA13, PNMA2, PHLDB1, FADS2,
FSTL1, F12, ZFYVE9, S100A6, MEOX1, NCKAP1, USP3, ACOT7, KCNK5, RASAL2, TLE1, INPP4B, TUBA1C, IRS2, KRT1, GALK2, MMP9, OR3A2, ATN1, TUBB, CCDC68, CPQ, MYO15B, WFDC8, PLXNB3,
GFRA1, GJC1, VPS52, ANXA3, MT3, TMEM35A, MAGEA5P, CDC42BPA, CDH8, ZNF629, FNBP1L, FARP1, HLF, ID1, PCOLCE2, CBX8, LHB, THBS3, C1QTNF1, YES1, MEGF6, SRPX, BZW2, CCNE1, TAOK2,
TSEN34, AMELX, NHLH2, BAAT, HIGD1B, TRPM4, MAST2, FAM89B, SUMO3, ACVR2B, CERS6, NDUFS3, IGF2BP2, PITX3, HOMER3, RAB6B, KIFC3, RLBP1, G6PD, HMOX1, TSPAN5, ARRB1, SLC6A12, ICAM3, SLC7A4,
MYRIP, EXPH5, FBXO2, PLK3, ADK, PRPH, MUC5AC, IFNG, MYCBP, ANGPT1, TLCD3A, ENC1, IMPACT, ST6GALNAC5, SLC2A9, PTTG1IP, EFHC2, SMOX, NUP85, DLG5, GNG13, MACROD1, FABP2, GPR153, ACTN1,
CLDN11, NCLN, AGAP1, KCNQ3, APBB1, SLC25A1, LIF, ACOT11, F13A1, LACTB2, APP, TRPC4AP, CAMK4, MFAP2, NPAS3, DOCK6, MATN2, TGFBI, ACAA2, IFT122, SIGLEC7
